Organism: Xenopus tropicalis
Source: Gene Ontology annotations
Aspect: molecular function
Evidence codes: IEA electronic annotation

Genes annotated directly (1):
- trmt5 (tRNA methyltransferase 5): enables, IEA

GO term: tRNA (guanine(37)-N1)-methyltransferase activity
Catalysis of the reaction: S-adenosyl-L-methionine + guanine(37) in tRNA = N(1)-methylguanine(37) in tRNA + S-adenosyl-L-homocysteine.
Identifier: GO:0052906
Synonyms: tRNA (guanine(37)-N(1))-methyltransferase activity; tRNA (guanosine(37)-N(1))-methyltransferase activity; tRNA (guanosine(37)-N1-)-methyltransferase activity
Parent terms: is a tRNA (guanine) methyltransferase activity
